Organism: Mus musculus
Source: DoRothEA, low-confidence levels D and E
Confidence scale: A (highest, curated) to E (lowest, predicted from motifs or co-expression)

Confidence E, positive mode of regulation (376):
Sowahd, Zfyve21, Xrn2, Hs3st1, Insig1, Crygn, Helz2, Gpn3, Abr, Lsp1, Fbxo6, Atp6v1b2, Atmin, Snrpd1, Ddx17, Cdpf1, Tab1, Ankrd28, Ripor3, Pax2, Cmtm6, Syngr1, Igdcc4, Cyfip1, Spint1,
Hdac5, Jak1, Chrna4, Zfp251, Telo2, Cd8a, Slc71a2, Prdm12, Slc5a1, Sema4b, Eea1, Dus1l, Colec11, Rassf7, Klf12, Zfp281, Hdgf, Cxcr4, Lpxn, Pabir1, Bckdha, S100a6, Dpp10, Adarb2, Nphp3,
Ric8a, Ormdl2, Eaf1, Rab11fip4, Efhd1, Hnrnpa3, Igf2, Nmnat3, Usp54, Elovl6, Lmo4, Irf8, Rnps1, Nabp2, Slc25a29, Slc16a6, Lzts2, Cenpt, Rsrc2, Tmem91, Ino80e, Cnbp, Cdyl, Mapre2, Jkampl,
Topors, Smcr8, Barx1, Retreg1, Grk2, Tjp2, Dclk2, Lgr6, Ptpn21, Hexim2, Tnik, Fyn, Zfp608, Ca5a, Vcf2, Elmo1, Nfic, Chek2, Tmcc2, Lonrf2, 2410004B18Rik, Ap3b2, Ntm, Isyna1, Mpc2,
Hpf1, Mapt, Cep112, Fzd10, Pkd2l2, Ror1, Cops9, Setd3, Slc25a22, Kank1, Tbc1d30, Tex264, Mllt10, Pla2g15, Dcaf6, Trmt2a, Commd3, Fbxl8, Tbx5, Arih2, Spg7, Txnl1, CK137956, Trpm7, Tmem179,
Ebf3, Lmntd2, Rnaseh2a, Zfy2, Tgs1, Tmem176a, Sass6, Ash2l, Agap3, Eef1akmt2, Med15, Tradd, Klhl26, Arhgap17, Sarnp, Kntc1, Pde8b, Lactb, Tbc1d25, Spata4, Sec14l1, Eda, Cnot11, Zfy1, Emx2,
Mgat3, Marchf7, Slc22a23, Dtwd2, Aff2, Rab3c, Gnaz, Polr2k, Mboat7, Pycr3, Med13, Abtb1, Hoxa11, Peli3, Ubr7, Lhx5, Stau1, Idi1, Trp53inp1, Taf7l2, Zfp764, Synj2, Mapk8ip1, Fkbp2, T,
Fgf12, Fam110b, Wnt5a, Zfp78, Papss1, Stom, Bloc1s6, Tcea2, Eras, Nrxn2, Ctdspl2, Dennd4b, Hsf1, Syngr4, Ftmt, Alas1, Ccnk, Loxhd1, Rsrp1, Paqr9, Sirt1, Echs1, Hs6st2, Suox, Wdr86,
Agl, Znrd2, Zfp91, Mcmdc2, Gramd1a, Zfp605, Thoc1, Cep192, Spa17, Cfap418, Pcbp3, Hspa8, Tmem50a, Usp39, Otx1, Phyhipl, Dhx30, Pcf11, Triobp, Phox2a, Tapbp, Wdr37, Arhgef10, Golga4, Arhgap10,
Gpbp1, Lpcat1, Iffo2, Hnrnpc, Hscb, Etv3, Abl1, Drosha, Esrra, Cops2, Kcng2, Ryk, Cdc25b, Pbx3, Slc25a20, Cnot8, Lhx3, Tmem143, Mgmt, Cpped1, Taf7l, Slc26a10, Clca1, Rgs10, Dnaja2,
Elmo2, Fam216a, Mia2, Zfp326, Mbd2, Stx5a, Asxl3, D8Ertd738e, Krt15, Foxn2, Ttc3, Atp6v1f, Zfand3, Ppp1r13b, Ntan1, Wdtc1, Icam5, Zfr2, Stx1b, Zfp961, Etfrf1, Shbg, Cd244a, Pcna, Acsl5,
Fezf2, Prcc, Cntrob, Bcs1l, Dennd5b, Cnot10, Me3, Tirap, Mtg1, Yap1, Cyp4f18, Ankar, Zfp42, Trmt13, Dab2ip, Kctd15, Cemip2, Senp7, Elob, Gdap2, Nlrp12, Cdh15, Gata2, Zfp354a, Tnk2,
Cpsf7, Creg1, Srcap, Ackr2, Sdk2, Jkamp, Rasa4, Eva1a, Grm6, Tmem231, Sec24c, Ppp1r26, Foxn4, Pigp, Atxn7l1, Zfp764l1, Aco1, Dcaf15, Ggt7, Shank3, Tnip1, Tsc22d1, Lhx6, Llgl2, Rusc1,
Ptov1, Prkg2, Atp4a, Tsen34, Baz2b, Bcl2l1, Cul4a, Nlrp14, Zbtb35, Cfap97, Pcid2, Slc35d2, Cdca5, Map3k8, Wdr7, Xpo7, Gon7, Tlx2, Cyp24a1, Eya3, Ift88, Arf3, Mettl6, Higd1a, Ammecr1l,
Fam78b, Ca8, Prdm16, Syt3, A430005L14Rik, Bnip3, Ciz1, Zfp142, Sox12, Bmi1, Eif3b, Depdc5, Tmem237, Sox15, Brix1, Ephx4, Bop1, Ranbp1, Parp3, Galk2, Nras, Lhx9, Dusp14, Racgap1, Gtpbp10,
Prc1

Transcription factor: Cenpb (centromere protein B)
